Relations of Homo sapiens CBLN1 in curated interaction databases, through Pathway Commons

CBLN1 interacts with CBLN3 (HPRD) [PMID 10964938]; MAPT (IntAct) [PMID 35063084].